# positive regulation of ATP metabolic process

Organism: Homo sapiens
Source: Gene Ontology annotations
Aspect: biological process
Evidence codes: IDA direct assay

Any process that activates or increases the frequency, rate or extent of ATP metabolic process.

Genes annotated directly (1):
- BEND3 (BEN domain containing 3): involved in, IDA PMID:28977671

Further genes annotated to more specific terms (40):
- ADCY10 (adenylate cyclase 10)
- APP (amyloid beta precursor protein)
- ARNT (aryl hydrocarbon receptor nuclear translocator)
- ENO1 (enolase 1)
- GAPDHS (glyceraldehyde-3-phosphate dehydrogenase, spermatogenic)
- HIF1A (hypoxia inducible factor 1 subunit alpha)
- HNF1A (HNF1 homeobox A)
- IFNG (interferon gamma)
- IGF1 (insulin like growth factor 1)
- IL4 (interleukin 4)
- INS (insulin)
- INSR (insulin receptor)
- MAP2K1 (mitogen-activated protein kinase kinase 1)
- MLST8 (MTOR associated protein MLST8)
- MLXIPL (MLX interacting protein like)
- MTOR (mechanistic target of rapamycin kinase)
- NDUFC2 (NADH:ubiquinone oxidoreductase subunit C2)
- P2RX7 (purinergic receptor P2X 7)
- PFKFB1 (6-phosphofructo-2-kinase/fructose-2,6-biphosphatase 1)
- PFKFB2 (6-phosphofructo-2-kinase/fructose-2,6-biphosphatase 2)
- PFKFB3 (6-phosphofructo-2-kinase/fructose-2,6-biphosphatase 3)
- PFKFB4 (6-phosphofructo-2-kinase/fructose-2,6-biphosphatase 4)
- PID1 (phosphotyrosine interaction domain containing 1)
- PINK1 (PTEN induced kinase 1)
- PPARA (peroxisome proliferator activated receptor alpha)
- PRKAA1 (protein kinase AMP-activated catalytic subunit alpha 1)
- PRKAA2 (protein kinase AMP-activated catalytic subunit alpha 2)
- PRKN (parkin RBR E3 ubiquitin protein ligase)
- PRXL2C (peroxiredoxin like 2C)
- PSEN1 (presenilin 1)
- RPTOR (regulatory associated protein of MTOR complex 1)
- SLC4A4 (solute carrier family 4 member 4)
- SRC (SRC proto-oncogene, non-receptor tyrosine kinase)
- STAT3 (signal transducer and activator of transcription 3)
- TAFAZZIN (tafazzin, phospholipid-lysophospholipid transacylase)
- TMSB4X (thymosin beta 4 X-linked)
- TREM2 (triggering receptor expressed on myeloid cells 2)
- UCHL1 (ubiquitin C-terminal hydrolase L1)
- VCP (valosin containing protein)
- ZBTB20 (zinc finger and BTB domain containing 20)

Identifier: GO:1903580
Synonyms: positive regulation of ATP metabolism; up regulation of ATP metabolic process; up regulation of ATP metabolism; up-regulation of ATP metabolic process; up-regulation of ATP metabolism; upregulation of ATP metabolic process
Parent terms: is a positive regulation of purine nucleotide metabolic process; is a regulation of ATP metabolic process
Regulates: positively regulates ATP metabolic process
Child terms with annotated genes: positive regulation of glycolytic process (25); positive regulation of ATP biosynthetic process (15)
